# actin filament bundle distribution

Organism: Rattus norvegicus
Source: Gene Ontology annotations
Aspect: biological process
Evidence codes: IEA electronic annotation; IMP mutant phenotype

Any cellular process that establishes the spatial arrangement of actin filament bundles within the cell.

Genes annotated directly (3):
- Myh10 (myosin heavy chain 10): involved in, IMP PMID:22992457; IEA
- Myh11 (myosin heavy chain 11): involved in, IEA
- Myh9 (myosin, heavy chain 9): involved in, IMP PMID:22992457; IEA

Further genes annotated to more specific terms (1):
Shtn1

Identifier: GO:0070650
Parent terms: is a actin filament bundle organization
Child terms with annotated genes: actin filament bundle retrograde transport (1)
